Gene set: PMC9866251-fcad004 Supplementary data.docx-0-AKT3 AKT3
Species: Homo sapiens
Database: Enrichr library Rummagene kinases
Study: PMC9866251
Set type: gene sets mined from supplementary tables of open-access papers
Resource: https://rummagene.com/

Genes (121):
CBL, ASTN2, PTPN11, DOCK8, NLGN4X, POMGNT2, B3GALNT2, MAF, KIAA0586, NOTCH2, POMK, DNAH5, TTR, B3GLCT, FANCB, CREBBP, TBX1, LAMB1, WDR81, FLNA, LAMC1, CELSR2, BMP4, ZIC2, KIF7,
CCDC88C, CC2D2A, CRB2, MECP2, VANGL1, FKRP, POMT1, MKS1, FXYD2, FGFR2, PROC, SNX10, PMP22, FOXP1, GBA1, MTM1, RAF1, VANGL2, SIL1, HRAS, TBC1D7, L1CAM, TMEM216, SHH, DNAAF4,
NID1, HYLS1, SMARCC1, DAG1, SOS1, BLTP1, FOXJ1, ARFGEF2, HIRA, FUZ, IFT172, SLC9A6, NF1, CCL2, KRAS, PTCH1, BRAF, ARSB, SKI, POMGNT1, LRP6, PTEN, USP9X, OFD1, DPH1,
PIK3R2, NRAS, CEP290, FKTN, B4GAT1, CRPPA, TMEM67, KCNG4, SLC12A3, SHOC2, RHPN1, PIK3CA, TBX15, AP1S2, KIF19, FREM1, CRTAP, TRIM71, ZIC1, ATP6V0A2, ROBO1, MPDZ, LARGE1, POMT2, COL4A1,
EML1, P4HB, RPS6KA3, CCND2, CENPF, TMEM92, MTOR, GPSM2, PLOD2, DNAI1, GLI3, IGFBP4, FGFR3, MTO1, ALG13, ZIC3, RXYLT1, NLGN4Y, CEP83, ARHGAP31, FMN2
